axon ensheathment
Bos taurus, Gene Ontology annotations

Any process in which the axon of a neuron is insulated, and that insulation maintained, thereby preventing dispersion of the electrical signal.

Identifier: GO:0008366
Synonyms: cellular axon ensheathment
Parent terms: is a ensheathment of neurons
Child terms with annotated genes: axon ensheathment in central nervous system (11); peripheral nervous system axon ensheathment (11); myelination (48)
Aspect: biological process
Evidence codes: ISS sequence or structural similarity

Genes annotated directly (1):
- PLP1 (proteolipid protein 1): involved in, ISS

Further genes annotated to more specific terms (47):
- ABCD2 (ATP binding cassette subfamily D member 2)
- ACER3 (alkaline ceramidase 3)
- ADGRG6 (adhesion G protein-coupled receptor G6)
- ARHGEF10 (Rho guanine nucleotide exchange factor 10)
- B4GALT6 (beta-1,4-galactosyltransferase 6)
- BCAS1 (brain enriched myelin associated protein 1)
- CADM4 (cell adhesion molecule 4)
- CD9 (CD9 molecule)
- CMTM8 (CKLF like MARVEL transmembrane domain containing 8)
- CNTN1 (contactin 1)
- CNTNAP1 (contactin associated protein 1)
- DAG1 (dystroglycan 1)
- DEGS1 (delta 4-desaturase, sphingolipid 1)
- EIF2B2 (eukaryotic translation initiation factor 2B subunit beta)
- EIF2B4 (eukaryotic translation initiation factor 2B subunit delta)
- EIF2B5 (eukaryotic translation initiation factor 2B subunit epsilon)
- FA2H (fatty acid 2-hydroxylase)
- GAL3ST1 (galactose-3-O-sulfotransferase 1)
- GRB2 (growth factor receptor bound protein 2)
- HRAS (HRas proto-oncogene, GTPase)
- LOC617833 (myelin and lymphocyte protein)
- MAG (myelin associated glycoprotein)
- MAL (mal, T cell differentiation protein)
- MAL2 (mal, T cell differentiation protein 2)
- MAPK3 (mitogen-activated protein kinase 3)
- MBP (myelin basic protein)
- MIOS (meiosis regulator for oocyte development)
- MPZ (myelin protein zero)
- MYOC (myocilin)
- MYRF (myelin regulatory factor)
- NCMAP (non-compact myelin associated protein)
- NDRG1 (N-myc downstream regulated 1)
- OLIG2 (oligodendrocyte transcription factor 2)
- PI4KA (phosphatidylinositol 4-kinase alpha)
- PLLP (plasmolipin)
- PMP22 (peripheral myelin protein 22)
- PRX (periaxin)
- RAF1 (Raf-1 proto-oncogene, serine/threonine kinase)
- SELENOI (selenoprotein I)
- SIRT2 (sirtuin 2)
- SLC8A3 (solute carrier family 8 member A3)
- SOD1 (superoxide dismutase 1)
- SOX10 (SRY-box transcription factor 10)
- TENM4 (teneurin transmembrane protein 4)
- TMEM163 (transmembrane protein 163)
- TNFRSF21 (TNF receptor superfamily member 21)
- TPPP (tubulin polymerization promoting protein)
